GO term: histone H3K27 trimethyltransferase activity
Species: Drosophila melanogaster
Database: Gene Ontology annotations
Description: Catalysis of the reaction: L-lysyl27-[histone H3] + 3 S-adenosyl-L-methionine = 3 H+ + N6,N6,N6-trimethyl-L-lysyl27-[histone H3] + 3 S-adenosyl-L-homocysteine. This reaction is the successive addition of three methyl groups to the unmethylated lysine residue at position 27 of histone H3, producing histone H3K27me3.
Identifier: GO:0140951
Synonyms: histone H3-K27 trimethylase activity; histone H3K27 mono/di/trimethylase activity; histone H3K27 trimethylase activity; histone lysine N-trimethyltransferase activity (H3-K27 specific)
Parent terms: is a histone H3K27 methyltransferase activity
Aspect: molecular function
Evidence codes: IDA direct assay; IEA electronic annotation

Genes annotated directly (2):
- E(z) (Enhancer of zeste): enables, IEA
- G9a (G9a): enables, IDA PMID:16963494; IEA
